Organism: Homo sapiens
Source: Harmonizome dataset Reactome Pathways 2024
Set type: pathway
Association: protein-pathway associations from curated pathways
Measurement: association by literature curation

Genes (113):
ADAMTS3, SPON2, ADAMTS2, B4GAT1, ST3GAL4, THBS2, POFUT2, LARGE1, ST6GALNAC2, ADAMTS7, ADAMTS8, SBSPON, QTGAL, GALNT2, MUCL1, THBS1, GALNT17, C1GALT1C1, GALNT16, MUC21, B3GNT3, SEMA5A, POMGNT1, MUC5AC, MUC3A,
MUC5B, ADAMTS15, MUC20, GALNT4, B3GNT7, CFP, ADAMTS9, GALNT15, GCNT4, A4GNT, ADAMTS1, POMT2, GCNT3, ADAMTS5, MUC1, POMK, ST3GAL2, ST3GAL3, ADAMTS17, GALNTL6, B3GNT4, ADAMTS4, ST6GAL1, GALNT11, GALNT13,
ADAMTS12, B4GALT6, ADAMTSL5, GALNT14, B3GNT6, MUC13, GALNTL5, ST6GALNAC4, MUC19, ST6GALNAC3, C1GALT1, THSD1, ADAMTS6, MUC4, ADAMTSL2, GALNT1, THSD7A, B3GLCT, GALNT6, B3GNT9, THSD4, ADAMTS10, GCNT7, GALNT8, ADAMTS18,
THSD7B, GALNT7, ADAMTS20, B4GALT5, GCNT1, LARGE2, MUC15, SPON1, ADAMTS16, MUC17, GALNT12, GALNT3, ADAMTSL3, DAG1, B3GALNT2, MUC3B, MUC2, GALNT9, POMT1, ADAMTS13, SEMA5B, ADAMTS14, POMGNT2, MUC16, GALNT10,
ADAMTSL1, GALNT5, ST3GAL1, B3GNT2, B3GNT5, CHST4, B3GNT8, MUC6, GALNT18, MUC12, ADAMTSL4, ADAMTS19, MUC7

Gene set: O-linked glycosylation
Link: https://reactome.org/PathwayBrowser/#/R-HSA-5173105
